GO term: 2-acylglycerophosphocholine O-acyltransferase activity
Species: Mus musculus
Database: Gene Ontology annotations
Description: Catalysis of the reaction: 2-acyl-sn-glycero-3-phosphocholine + acyl-CoA = 1,2-diacyl-sn-glycero-3-phosphocholine + CoA.
Identifier: GO:0047190
Parent terms: is a acyltransferase activity, transferring groups other than amino-acyl groups
Aspect: molecular function
Evidence codes: IDA direct assay; IEA electronic annotation; ISO sequence orthology

Genes annotated directly (2):
- Lpcat4 (lysophosphatidylcholine acyltransferase 4): enables, IDA PMID:41740885; IEA; ISO
- Lpgat1 (lysophosphatidylglycerol acyltransferase 1): enables, IDA PMID:36049524; IEA; ISO
